FLYWCH1 (Homo sapiens): relations recorded in curated interaction databases

FLYWCH1 interacts with BRCA1 (BioGRID) [PMID 25184681]; CCDC125 (IntAct/BioGRID) [PMID 32296183]; CCDC136 (BioGRID) [PMID 32296183]; CCDC71 (BioGRID) [PMID 34780483]; ELAVL1 (BioGRID) [PMID 19322201]; ERBB3 (IntAct/HPRD) [PMID 16169070]; ESR1 (IntAct/BioGRID) [PMID 31527615]; GMCL1 (IntAct/BioGRID) [PMID 32296183]; GOLGA6L9 (IntAct/BioGRID) [PMID 32296183]; H3C1 (BioGRID) [PMID 36089195]; H3C10 (BioGRID) [PMID 36089195]; H3C11 (BioGRID) [PMID 36089195]; H3C12 (BioGRID) [PMID 36089195]; H3C2 (BioGRID) [PMID 36089195]; H3C3 (BioGRID) [PMID 36089195]; H3C4 (BioGRID) [PMID 36089195]; H3C6 (BioGRID) [PMID 36089195]; H3C7 (BioGRID) [PMID 36089195]; H3C8 (BioGRID) [PMID 36089195]; H4C1 (BioGRID) [PMID 30804502]; H4C11 (BioGRID) [PMID 30804502]; H4C12 (BioGRID) [PMID 30804502]; H4C13 (BioGRID) [PMID 30804502]; H4C14 (BioGRID) [PMID 30804502]; H4C15 (BioGRID) [PMID 30804502].
FLYWCH1 interacts with H4C16 (BioGRID) [PMID 30804502]; H4C2 (BioGRID) [PMID 30804502]; H4C3 (BioGRID) [PMID 30804502]; H4C4 (BioGRID) [PMID 30804502]; H4C5 (BioGRID) [PMID 30804502]; H4C6 (BioGRID) [PMID 30804502]; H4C8 (BioGRID) [PMID 30804502]; H4C9 (BioGRID) [PMID 30804502]; HMGN2 (IntAct/BioGRID) [PMID 30021884]; HOOK2 (IntAct/BioGRID) [PMID 32296183]; HSF2BP (IntAct/BioGRID) [PMID 32296183]; HTATSF1 (IntAct/BioGRID) [PMID 26496610]; KIF11 (IntAct/BioGRID) [PMID 26496610]; KIFC3 (IntAct/BioGRID) [PMID 32296183]; LHX2 (IntAct/BioGRID) [PMID 32296183]; MDC1 (IntAct/BioGRID) [PMID 29656893]; MTUS2 (IntAct/BioGRID) [PMID 32296183]; NFATC1 (IntAct/BioGRID) [PMID 25609649]; PARP1 (BioGRID) [PMID 34079125]; PICK1 (IntAct/BioGRID) [PMID 32296183]; PLEKHA4 (BioGRID) [PMID 31091453]; PLOD3 (BioGRID) [PMID 33961781]; PPP1R16B (IntAct/BioGRID) [PMID 32296183]; PTBP3 (IntAct) [PMID 22575643]; RNF4 (BioGRID) [PMID 29180619].
FLYWCH1 interacts with SETDB1 (IntAct/BioGRID/HPRD) [PMID 16169070]; TRAF2 (IntAct/BioGRID) [PMID 32296183]; ZRANB1 (BioGRID) [PMID 35944360].